# proacrosomal vesicle fusion

Organism: Mus musculus
Source: Gene Ontology annotations
Aspect: biological process
Evidence codes: IMP mutant phenotype

Fusion of the membrane of proacrosomal vesicle with the membrane of another proacrosomal vesicle to form the acrosome.

Genes annotated directly (2):
- AU040320 (expressed sequence AU040320): acts upstream of or within, IMP (occurs in spermatid) PMID:29991750
- Sox30 (SRY (sex determining region Y)-box 30): involved in, IMP PMID:29866902

Identifier: GO:0120211
Parent terms: is a vesicle fusion; part of acrosome assembly
